Organism: Mus musculus
Source: miEAA, GO Annotations indirect mature

microRNAs (11):
mmu-miR-329-3p, mmu-miR-17-5p, mmu-miR-143-3p, mmu-miR-362-3p, mmu-miR-667-3p, mmu-miR-425-5p, mmu-miR-489-3p, mmu-miR-338-3p, mmu-let-7b-5p, mmu-miR-30e-5p, mmu-miR-20a-5p

microRNA set: peptidyl-proline 4-dioxygenase activity (GO:0031545)
